Gene list: DB neuron(WBbt:0005274)
Species: Caenorhabditis elegans
Database: WormEnrichr library Anatomic Associations WormBase 2018
Set type: genes associated with an anatomical structure

Genes (58):
- acc-4 (Acetylcholine-gated ion channel acc-4;Ligand-Gated ion Channel)
- ace-2 (Carboxylic ester hydrolase)
- acr-12 (AcetylCholine Receptor)
- acr-14 (AcetylCholine Receptor)
- acr-15 (Acetylcholine receptor subunit alpha-type acr-15)
- acr-16 (Acetylcholine receptor subunit alpha-type acr-16)
- acr-2 (Acetylcholine receptor subunit beta-type acr-2)
- acr-5 (Acetylcholine receptor subunit alpha-type acr-5)
- ccdc-149 (Coiled-coil domain-containing protein 149)
- ceh-17 (Homeobox protein ceh-17)
- cfi-1 (AT-rich interactive domain-containing protein cfi-1)
- cho-1 (High-affinity choline transporter 1)
- crim-1 (Cysteine-rich motor neuron 1 protein;Cysteine-rich motor neuron 1 protein-like)
- dbl-1 (Protein dbl-1)
- efn-2 (Ephrin RBD domain-containing protein)
- enu-3.1 (ENhancer of Uncoordination)
- F55C12.4 (uncharacterized protein)
- fmi-1 (Cadherin EGF LAG seven-pass G-type receptor fmi-1)
- glr-4 (GLutamate Receptor family (AMPA))
- gpr-158 (G-protein coupled receptors family 3 profile domain-containing protein)
- hum-2 (Dilute domain-containing protein;Myosin motor domain-containing protein)
- inx-3 (Innexin-3)
- lgc-35 (Gamma-aminobutyric acid receptor subunit beta)
- lgc-46 (putative ligand-gated ion channel 46)
- lin-14 (Protein lin-14)
- lin-4 (ncRNA)
- mab-9 (T-box protein 12)
- mec-12 (Detyrosinated tubulin alpha-3 chain)
- nanp-1 (Phosphoglycolate phosphatase)
- ncam-1 (NCAM (neural cell adhesion molecule) homolog)
- nhr-67 (Nuclear hormone receptor family member nhr-67)
- nlp-21 (Neuropeptide-Like Protein)
- pak-1 (Serine/threonine-protein kinase pak-1)
- plr-1 (putative E3 ubiquitin-protein ligase plr-1)
- ptl-1 (Microtubule-associated protein)
- rig-6 (Contactin rig-6)
- rpy-1 (43 kDa receptor-associated protein of the synapse homolog)
- sphk-1 (Sphingosine kinase 1)
- sto-4 (Stomatin-4)
- syg-1 (Ig-like domain-containing protein;Synaptogenesis protein syg-1)
- syg-2 (Nephrin;Synaptogenesis protein syg-2)
- tba-1 (Tubulin alpha chain)
- tig-2 (TGF-beta family profile domain-containing protein)
- trp-1 (Transient receptor ion channel domain-containing protein;Transient-receptor-potential-like protein)
- twk-7 (TWiK family of potassium channels protein 7)
- unc-129 (BMP-like protein unc-129)
- unc-17 (Vesicular acetylcholine transporter unc-17)
- unc-3 (Transcription factor unc-3)
- unc-32 (V-type proton ATPase 116 kDa subunit a 1)
- unc-40 (Netrin receptor unc-40)
- unc-5 (Netrin receptor unc-5)
- unc-63 (Acetylcholine receptor subunit alpha-type unc-63)
- unc-77 (Sodium leak channel NALCN)
- unc-8 (Degenerin unc-8)
- unc-9 (Innexin;Innexin unc-9)
- vab-7 (Homeobox protein vab-7)
- vab-8 (Kinesin-like protein vab-8)
- wrk-1 (Ig-like domain-containing protein)
